Organism: Homo sapiens
Source: miEAA, miRTarBase mature

microRNAs (24):
hsa-miR-106b-3p hsa-miR-4721 hsa-miR-30a-5p hsa-miR-4502 hsa-miR-6798-3p hsa-miR-329-3p hsa-miR-362-3p hsa-miR-1226-5p hsa-miR-5193 hsa-miR-30d-5p hsa-miR-660-3p hsa-miR-615-3p hsa-miR-3158-5p hsa-miR-8485 hsa-miR-183-3p hsa-miR-3158-3p hsa-miR-30c-5p hsa-miR-4640-3p hsa-miR-603 hsa-miR-30e-5p hsa-miR-3616-3p hsa-miR-30b-5p hsa-miR-3941 hsa-miR-26b-5p

microRNA set: CHST15
